# spermine oxidase activity

Organism: Mus musculus
Source: Gene Ontology annotations
Aspect: molecular function
Evidence codes: EXP inferred from experiment; IEA electronic annotation; ISO sequence orthology

Catalysis of the reaction: H2O + O2 + spermine = 3-aminopropanal + H2O2 + spermidine. Weak activity with N(1)-acetylspermine. The Arabidopsis thaliana enzyme converts norspermine to norspermidine.

Genes annotated directly (1):
- Smox (spermine oxidase): enables, EXP PMID:12141946; EXP PMID:14764092; IEA; ISO

Identifier: GO:0052901
Parent terms: is a polyamine oxidase activity
